Disease: heart septal defect
Species: Xenopus laevis
Database: Alliance of Genome Resources disease annotations
Description: Abnormalities in any part of the HEART SEPTUM resulting in abnormal communication between the left and the right chambers of the heart. The abnormal blood flow inside the heart may be caused by defects in the ATRIAL SEPTUM, the VENTRICULAR SEPTUM, or both.
Identifier: DOID:1681
Synonyms: cardiac septal defects; congenital heart septal defects; congenital septal defect of heart; heart septal defects; septal defect
Parent terms: is a congenital heart disease
Child terms with annotated genes: syndromic microphthalmia 2 (2); ventricular septal defect (45); atrial heart septal defect (37)
Evidence codes: IEA electronic annotation

Associated genes (10):
- bmpr2.L (bone morphogenetic protein receptor type II L homeolog): implicated via orthology, IEA based on BMPR2 (Hsa)
- bmpr2.S (bone morphogenetic protein receptor type II S homeolog): implicated via orthology, IEA based on BMPR2 (Hsa)
- creld1.L (cysteine rich with EGF-like domains 1 L homeolog): implicated via orthology, IEA based on CRELD1 (Hsa)
- mtrr.L (5-methyltetrahydrofolate-homocysteine methyltransferase reductase L homeolog): implicated via orthology, IEA based on MTRR (Hsa)
- nkx2-5.L (NK2 homeobox 5 L homeolog): implicated via orthology, IEA based on NKX2-5 (Hsa)
- nkx2-5.S (NK2 homeobox 5 S homeolog): implicated via orthology, IEA based on NKX2-5 (Hsa)
- nkx2-6.L (NK2 homeobox 6 L homeolog): implicated via orthology, IEA based on NKX2-6 (Hsa)
- nkx2-6.S (NK2 homeobox 6 S homeolog): implicated via orthology, IEA based on NKX2-6 (Hsa)
- tbx2.L (T-box 2 L homeolog): implicated via orthology, IEA based on TBX2 (Hsa)
- tbx2.S (T-box 2 S homeolog): implicated via orthology, IEA based on TBX2 (Hsa)

Further genes annotated to more specific terms (64):
- hira.L (histone cell cycle regulator L homeolog)
- dpysl5.L (dihydropyrimidinase like 5 L homeolog)
- jag1.L (jagged 1 L homeolog)
- gata5.S (GATA binding protein 5 S homeolog)
- nfatc1.S (nuclear factor of activated T cells 1 S homeolog)
- flt4.L (fms related tyrosine kinase 4 L homeolog)
- zfpm2.L (zinc finger protein, FOG family member 2 L homeolog)
- tbx1.S (T-box 1 S homeolog)
- mthfr.L (methylenetetrahydrofolate reductase (NAD(P)H) L homeolog)
- bmp4.S (bone morphogenetic protein 4 S homeolog)
- mmp9.S (matrix metallopeptidase 9 gene 1 S homeolog)
- dpysl5.S (dihydropyrimidinase like 5 S homeolog)
- tbx5.L (T-box 5 L homeolog)
- tcf21.S (transcription factor 21 S homeolog)
- ccdc22.S (coiled-coil domain containing 22 S homeolog)
- tcf21.L (transcription factor 21 L homeolog)
- tbx20.L (T-box 20 L homeolog)
- gja5.L (gap junction protein alpha 5 L homeolog)
- mmp9.2.S (matrix metallopeptidase 9 gene 2 S homeolog)
- gata6.S (GATA binding protein 6 S homeolog)
- hira.S (histone cell cycle regulator S homeolog)
- gata4.L (GATA binding protein 4 L homeolog)
- igf2.S (insulin like growth factor 2 S homeolog)
- jag1.S (jagged 1 S homeolog)
- mthfr.S (methylenetetrahydrofolate reductase (NAD(P)H) S homeolog)
- tll1.S (tolloid like 1 S homeolog)
- washc5.S (WASH complex subunit 5 S homeolog)
- bcor.S (BCL6 corepressor S homeolog)
- tll1.L (tolloid like 1 L homeolog)
- sos1.L (SOS Ras/Rac guanine nucleotide exchange factor 1 L homeolog)
- actc1.L (actin, alpha, cardiac muscle 1 L homeolog)
- zfpm2.S (zinc finger protein, FOG family member 2 S homeolog)
- gja1.S (gap junction protein alpha 1 S homeolog)
- flt4.S (fms related tyrosine kinase 4 S homeolog)
- igf2.L (insulin like growth factor 2 L homeolog)
- ephb4.S (EPH receptor B4 S homeolog)
- tbx5.S (T-box 5 S homeolog)
- bcor.L (BCL6 corepressor L homeolog)
- sall4.L (spalt-like transcription factor 4 L homeolog)
- gja1.L (gap junction protein alpha 1 L homeolog)
- mthfd1.L (methylenetetrahydrofolate dehydrogenase (NADP+ dependent) 1, methenyltetrahydrofolate cyclohydrolase, formyltetrahydrofolate synthetase L homeolog)
- actc1.S (actin, alpha, cardiac muscle 1 S homeolog)
- myh6.S (myosin, heavy chain 6, cardiac muscle, alpha S homeolog)
- gata6.L (GATA binding protein 6 L homeolog)
- gata4.S (GATA binding protein 4 S homeolog)
- gata5.L (GATA binding protein 5 L homeolog)
- vps35l.L (VPS35 endosomal protein sorting factor like L homeolog)
- vps35l.S (VPS35 endosomal protein sorting factor like S homeolog)
- nrp1.L (neuropilin 1 L homeolog)
- ccdc22.L (coiled-coil domain containing 22 L homeolog)
- sall4.S (spalt-like transcription factor 4 S homeolog)
- sos1.S (SOS Ras/Rac guanine nucleotide exchange factor 1 S homeolog)
- isl1.S (ISL LIM homeobox 1 S homeolog)
- myh6.L (myosin, heavy chain 6, cardiac muscle, alpha L homeolog)
- txnl4a.S (thioredoxin like 4A S homeolog)
- tbx1.L (T-box 1 L homeolog)
- isl1.L (ISL LIM homeobox 1 L homeolog)
- gja5.S (gap junction protein alpha 5 S homeolog)
- cited2.L (Cbp/p300-interacting transactivator, with Glu/Asp rich carboxy-terminal domain, 2 L homeolog)
- ephb4.L (EPH receptor B4 L homeolog)
- mmp9.2.L (matrix metallopeptidase 9 gene 2 L homeolog)
- evc.L (EvC ciliary complex subunit 1 L homeolog)
- nfatc1.L (nuclear factor of activated T cells 1 L homeolog)
- bmp4.L (bone morphogenetic protein 4 L homeolog)
